Weibel-Palade body
Homo sapiens, Enrichr library Jensen COMPARTMENTS

Set type: proteins located in a subcellular compartment
Resource: http://compartments.jensenlab.org/

Genes (99):
- PROM1 (prominin 1)
- TSR2 (TSR2 ribosome maturation factor)
- RAP2B (RAP2B, member of RAS oncogene family)
- RAB37 (RAB37, member RAS oncogene family)
- HPS6 (HPS6 biogenesis of lysosomal organelles complex 2 subunit 3)
- CXCL8 (C-X-C motif chemokine ligand 8)
- F7 (coagulation factor VII)
- PRKD2 (protein kinase D2)
- KLF2 (KLF transcription factor 2)
- RAPGEF4 (Rap guanine nucleotide exchange factor 4)
- SELP (selectin P)
- RAB27A (RAB27A, member RAS oncogene family)
- CLCN2 (chloride voltage-gated channel 2)
- FGF1 (fibroblast growth factor 1)
- CD34 (CD34 molecule)
- VEGFA (vascular endothelial growth factor A)
- AFTPH (aftiphilin)
- ANGPT1 (angiopoietin 1)
- CD63 (CD63 molecule)
- MCAM (melanoma cell adhesion molecule)
- GABRA1 (gamma-aminobutyric acid type A receptor subunit alpha1)
- C2 (complement C2)
- PDPN (podoplanin)
- CD96 (CD96 molecule)
- STX2 (syntaxin 2)
- UNK (unk zinc finger)
- ECM1 (extracellular matrix protein 1)
- ANXA2 (annexin A2)
- COX5A (cytochrome c oxidase subunit 5A)
- SYNRG (synergin gamma)
- STXBP5 (syntaxin binding protein 5)
- MAMDC4 (MAM domain containing 4)
- RALGDS (ral guanine nucleotide dissociation stimulator)
- RAB15 (RAB15, member RAS oncogene family)
- THBD (thrombomodulin)
- PLCG1 (phospholipase C gamma 1)
- FLT4 (fms related receptor tyrosine kinase 4)
- VWF (von Willebrand factor)
- IL11 (interleukin 11)
- VEZF1 (vascular endothelial zinc finger 1)
- CLEC11A (C-type lectin domain containing 11A)
- TIE1 (tyrosine kinase with immunoglobulin like and EGF like domains 1)
- ATAT1 (alpha tubulin acetyltransferase 1)
- S100A10 (S100 calcium binding protein A10)
- ECE2 (endothelin converting enzyme 2)
- EPRS1 (glutamyl-prolyl-tRNA synthetase 1)
- VCAM1 (vascular cell adhesion molecule 1)
- EDA (ectodysplasin A)
- LARGE1 (LARGE xylosyl- and glucuronyltransferase 1)
- SNX17 (sorting nexin 17)
- SERPINE1 (serpin family E member 1)
- SLCO2A1 (solute carrier organic anion transporter family member 2A1)
- F2R (coagulation factor II thrombin receptor)
- ANGPT2 (angiopoietin 2)
- PLAT (plasminogen activator, tissue type)
- F8 (coagulation factor VIII)
- TNF (tumor necrosis factor)
- EMCN (endomucin)
- MYRIP (myosin VIIA and Rab interacting protein)
- ARF3 (ARF GTPase 3)
- GRK2 (G protein-coupled receptor kinase 2)
- ENG (endoglin)
- LYVE1 (lymphatic vessel endothelial hyaluronan receptor 1)
- TSR1 (TSR1 ribosome maturation factor)
- FURIN (furin, paired basic amino acid cleaving enzyme)
- CD68 (CD68 molecule)
- ADAMTS13 (ADAM metallopeptidase with thrombospondin type 1 motif 13)
- IGFBP7 (insulin like growth factor binding protein 7)
- ICAM1 (intercellular adhesion molecule 1)
- RNASE1 (ribonuclease A family member 1, pancreatic)
- CD36 (CD36 molecule (CD36 blood group))
- SELE (selectin E)
- ACE (angiotensin I converting enzyme)
- SYTL4 (synaptotagmin like 4)
- NOS3 (nitric oxide synthase 3)
- FUT9 (fucosyltransferase 9)
- ECE1 (endothelin converting enzyme 1)
- TNFRSF11B (TNF receptor superfamily member 11b)
- TEK (TEK receptor tyrosine kinase)
- CDH5 (cadherin 5)
- IL1B (interleukin 1 beta)
- AK4 (adenylate kinase 4)
- STX4 (syntaxin 4)
- PTPRC (protein tyrosine phosphatase receptor type C)
- FLT1 (fms related receptor tyrosine kinase 1)
- RAPGEF3 (Rap guanine nucleotide exchange factor 3)
- MARK3 (microtubule affinity regulating kinase 3)
- HBA1 (hemoglobin subunit alpha 1)
- KDR (kinase insert domain receptor)
- SELPLG (selectin P ligand)
- CCL26 (C-C motif chemokine ligand 26)
- FUT6 (fucosyltransferase 6)
- EDN1 (endothelin 1)
- RAB3B (RAB3B, member RAS oncogene family)
- RAB3D (RAB3D, member RAS oncogene family)
- RALA (RAS like proto-oncogene A)
- TFPI (tissue factor pathway inhibitor)
- PROX1 (prospero homeobox 1)
- NSF (N-ethylmaleimide sensitive factor, vesicle fusing ATPase)
